IKZF3 (Homo sapiens): relations recorded in MSigDB transcription factor motif sets

IKZF3 has its expression controlled by ATP12A; BPTF; ELF1; FOXA1; FOXD3; FOXJ1; FOXO4; HMGA1; LEF1; MYC; PAX4; REL; STAT1; STAT2; STAT5A.